# Cryptogenic multifocal ulcerous stenosing enteritis ORPHA:468635

Organism: Homo sapiens
Source: Enrichr library Orphanet Augmented 2021
Set type: genes associated with a disease
Resource: http://www.orphadata.org/

Genes (101):
- ACSL4 (acyl-CoA synthetase long chain family member 4)
- ADAM9 (ADAM metallopeptidase domain 9)
- AHR (aryl hydrocarbon receptor)
- ANPEP (alanyl aminopeptidase, membrane)
- ANXA1 (annexin A1)
- ANXA2 (annexin A2)
- ANXA5 (annexin A5)
- ARHGAP18 (Rho GTPase activating protein 18)
- ATP10D (ATPase phospholipid transporting 10D (putative))
- BMP6 (bone morphogenetic protein 6)
- CAPG (capping actin protein, gelsolin like)
- CARD6 (caspase recruitment domain family member 6)
- CASP1 (caspase 1)
- CASP4 (caspase 4)
- CCN3 (cellular communication network factor 3)
- CD109 (CD109 molecule)
- CD44 (CD44 molecule (IN blood group))
- CD68 (CD68 molecule)
- CDA (cytidine deaminase)
- CORO1C (coronin 1C)
- CPNE8 (copine 8)
- CREG1 (cellular repressor of E1A stimulated genes 1)
- CSTA (cystatin A)
- CTSC (cathepsin C)
- CTSZ (cathepsin Z)
- CXCL1 (C-X-C motif chemokine ligand 1)
- CXCL2 (C-X-C motif chemokine ligand 2)
- CXCL3 (C-X-C motif chemokine ligand 3)
- CXCL8 (C-X-C motif chemokine ligand 8)
- CYBRD1 (cytochrome b reductase 1)
- CYP1B1 (cytochrome P450 family 1 subfamily B member 1)
- DAB2 (DAB adaptor protein 2)
- DHRS9 (dehydrogenase/reductase 9)
- DRAM1 (DNA damage regulated autophagy modulator 1)
- DSE (dermatan sulfate epimerase)
- EMP1 (epithelial membrane protein 1)
- FNDC3B (fibronectin type III domain containing 3B)
- GNB4 (G protein subunit beta 4)
- GNG11 (G protein subunit gamma 11)
- GPD2 (glycerol-3-phosphate dehydrogenase 2)
- GPX1 (glutathione peroxidase 1)
- HLX (H2.0 like homeobox)
- HMOX1 (heme oxygenase 1)
- IFI16 (interferon gamma inducible protein 16)
- IFNGR1 (interferon gamma receptor 1)
- IFNGR2 (interferon gamma receptor 2)
- IGFBP7 (insulin like growth factor binding protein 7)
- IL13RA1 (interleukin 13 receptor subunit alpha 1)
- IL18 (interleukin 18)
- IL1B (interleukin 1 beta)
- IRAK3 (interleukin 1 receptor associated kinase 3)
- ITGB3 (integrin subunit beta 3)
- ITPRIPL2 (ITPRIP like 2)
- KCTD12 (potassium channel tetramerization domain containing 12)
- KLF4 (KLF transcription factor 4)
- LGALS3 (galectin 3)
- LHFPL2 (LHFPL tetraspan subfamily member 2)
- LPAR1 (lysophosphatidic acid receptor 1)
- LPCAT2 (lysophosphatidylcholine acyltransferase 2)
- LRRK2 (leucine rich repeat kinase 2)
- MCTP1 (multiple C2 and transmembrane domain containing 1)
- MDFIC (MyoD family inhibitor domain containing)
- MFSD1 (major facilitator superfamily domain containing 1)
- MITF (melanocyte inducing transcription factor)
- MSN (moesin)
- MYOF (myoferlin)
- PDCD1LG2 (programmed cell death 1 ligand 2)
- PDGFC (platelet derived growth factor C)
- PLA2G4A (phospholipase A2 group IVA)
- PLAUR (plasminogen activator, urokinase receptor)
- PLD1 (phospholipase D1)
- PLSCR1 (phospholipid scramblase 1)
- PTGS1 (prostaglandin-endoperoxide synthase 1)
- PTGS2 (prostaglandin-endoperoxide synthase 2)
- PYGL (glycogen phosphorylase L)
- RAB31 (RAB31, member RAS oncogene family)
- RAB32 (RAB32, member RAS oncogene family)
- RAB38 (RAB38, member RAS oncogene family)
- RIN2 (Ras and Rab interactor 2)
- RNF217 (ring finger protein 217)
- SAMD9 (sterile alpha motif domain containing 9)
- SCPEP1 (serine carboxypeptidase 1)
- SDCBP (syndecan binding protein)
- SERPINB2 (serpin family B member 2)
- SERPINB8 (serpin family B member 8)
- SGMS2 (sphingomyelin synthase 2)
- SIRPA (signal regulatory protein alpha)
- SLC28A3 (solute carrier family 28 member 3)
- SUCNR1 (succinate receptor 1)
- SWAP70 (switching B cell complex subunit SWAP70)
- TENT5A (terminal nucleotidyltransferase 5A)
- TFEC (transcription factor EC)
- TGFBI (transforming growth factor beta induced)
- THBD (thrombomodulin)
- TIMP1 (TIMP metallopeptidase inhibitor 1)
- TLR1 (toll like receptor 1)
- TLR4 (toll like receptor 4)
- TLR6 (toll like receptor 6)
- TNFAIP2 (TNF alpha induced protein 2)
- TNFAIP6 (TNF alpha induced protein 6)
- ZC3H12C (zinc finger CCCH-type containing 12C)
